# galactose transmembrane transport

Organism: Mus musculus
Source: Gene Ontology annotations
Aspect: biological process
Evidence codes: IEA electronic annotation; ISO sequence orthology; ISS sequence or structural similarity

The process in which galactose is transported across a lipid bilayer, from one side of a membrane to the other. D-galactose is widely distributed in combined form in plants, animals and microorganisms as a constituent of oligo- and polysaccharides; it also occurs in galactolipids and as its glucoside in lactose and melibiose.

Genes annotated directly (5):
- Slc2a2 (solute carrier family 2 (facilitated glucose transporter), member 2): involved in, ISS; IEA; ISO
- Slc2a3 (solute carrier family 2 (facilitated glucose transporter), member 3): involved in, ISS
- Slc2a8 (solute carrier family 2, (facilitated glucose transporter), member 8): acts upstream of or within, ISO PMID:10671487
- Slc45a1 (solute carrier family 45, member 1): involved in, ISS; ISO
- Slc5a1 (solute carrier family 5 (sodium/glucose cotransporter), member 1): involved in, IEA

Identifier: GO:0015757
Parent terms: is a hexose transmembrane transport
